Organism: Homo sapiens
Source: miEAA, NPInter mature

microRNAs (7):
- hsa-miR-495-3p
- hsa-miR-200b-5p
- hsa-miR-155-3p
- hsa-miR-223-3p
- hsa-miR-200c-3p
- hsa-miR-5688
- hsa-miR-429

microRNA set: WWC1
